Cell type: T cells, Skeletal muscle
Species: Homo sapiens
Database: singleCellBase
Papers: Single-cell transcriptional profiles in human skeletal muscle
Tissue: Skeletal muscle

Markers, PMID 31937892 (3):
LTB, IL7R, CD3D
